GOCC_MANCHETTE
Mus musculus, MSigDB 2026.2.Mm, GO cellular component

manchette

Exact source: GO:0002177

Members (31):
Actr1a Ccdc181 Ccdc38 Ccdc42 Cep131 Cfap221 Cfap53 Cfap61 Cfap70 Dnai1 Dync1h1 Ift20 Ift88 Iqcg Lrguk Lztfl1 Meig1 Odf1 Pacrg Ppp1r42 Ran Rimbp3 Snapin Spag16 Spag17
Spag6l Spef2 Spmip6 Stk33 Strbp Tmco5
